L-serine import across plasma membrane (GO:1903812)
Homo sapiens, miEAA, GO Annotations indirect mature

microRNAs (121):
- hsa-miR-6857-5p
- hsa-miR-599
- hsa-miR-615-3p
- hsa-miR-181b-5p
- hsa-miR-603
- hsa-miR-148a-3p
- hsa-miR-155-5p
- hsa-miR-3922-3p
- hsa-miR-18a-3p
- hsa-miR-1296-3p
- hsa-miR-660-3p
- hsa-miR-4474-3p
- hsa-miR-4429
- hsa-miR-216a-3p
- hsa-miR-132-3p
- hsa-miR-4786-5p
- hsa-miR-4801
- hsa-miR-1825
- hsa-miR-320a-3p
- hsa-miR-193b-5p
- hsa-let-7b-5p
- hsa-miR-4800-5p
- hsa-miR-4740-5p
- hsa-miR-148b-3p
- hsa-miR-1281
- hsa-miR-340-5p
- hsa-miR-362-3p
- hsa-miR-140-3p
- hsa-miR-4704-5p
- hsa-miR-6890-5p
- hsa-miR-6792-3p
- hsa-miR-3661
- hsa-miR-6744-3p
- hsa-miR-9-3p
- hsa-miR-4733-3p
- hsa-miR-215-5p
- hsa-miR-329-3p
- hsa-miR-152-3p
- hsa-miR-484
- hsa-miR-3681-3p
- hsa-miR-19b-3p
- hsa-let-7e-5p
- hsa-miR-1245b-3p
- hsa-miR-320b
- hsa-miR-7114-5p
- hsa-miR-8485
- hsa-miR-30a-5p
- hsa-miR-1269b
- hsa-miR-101-3p
- hsa-miR-6875-3p
- hsa-miR-199b-5p
- hsa-miR-4642
- hsa-miR-4515
- hsa-miR-193b-3p
- hsa-miR-4699-3p
- hsa-miR-1284
- hsa-miR-4711-5p
- hsa-miR-4778-3p
- hsa-miR-7974
- hsa-miR-4731-3p
- hsa-miR-4757-5p
- hsa-miR-5590-3p
- hsa-miR-4646-3p
- hsa-miR-3138
- hsa-miR-454-3p
- hsa-miR-4789-5p
- hsa-miR-130b-3p
- hsa-miR-4450
- hsa-miR-124-3p
- hsa-miR-6855-5p
- hsa-miR-128-3p
- hsa-miR-212-3p
- hsa-miR-491-5p
- hsa-miR-631
- hsa-miR-1288-3p
- hsa-miR-6749-3p
- hsa-miR-130a-3p
- hsa-miR-26a-5p
- hsa-miR-448
- hsa-miR-320c
- hsa-miR-3145-3p
- hsa-miR-26b-5p
- hsa-miR-3941
- hsa-miR-199a-5p
- hsa-miR-3666
- hsa-miR-3170
- hsa-miR-142-5p
- hsa-miR-1269a
- hsa-miR-181c-5p
- hsa-miR-4295
- hsa-miR-3176
- hsa-miR-301b-3p
- hsa-miR-5193
- hsa-miR-548at-5p
- hsa-miR-455-3p
- hsa-miR-194-3p
- hsa-miR-6829-3p
- hsa-miR-16-5p
- hsa-miR-3619-3p
- hsa-miR-6881-3p
- hsa-miR-192-5p
- hsa-miR-181a-5p
- hsa-miR-2116-3p
- hsa-miR-492
- hsa-miR-6791-3p
- hsa-miR-4691-5p
- hsa-miR-335-5p
- hsa-miR-6857-3p
- hsa-miR-320d
- hsa-miR-301a-3p
- hsa-miR-19a-3p
- hsa-miR-3161
- hsa-miR-8081
- hsa-miR-3912-5p
- hsa-miR-4776-5p
- hsa-miR-6878-3p
- hsa-miR-4643
- hsa-miR-877-3p
- hsa-miR-181d-5p
- hsa-miR-2355-3p
- hsa-miR-4682
